congenital disorder of glycosylation
Homo sapiens, Alliance of Genome Resources disease annotations

A carbohydrate metabolic disorder that involves deficient or defective glycosylation of a variety of tissue proteins and/or lipids.

Identifier: DOID:5212
Synonyms: carbohydrate-deficient glycoprotein syndrome; carbohydrate-deficient glycoprotein syndromes; congenital disorders of glycosylation
Parent terms: is a physical disorder; is a carbohydrate metabolic disorder
Child terms with annotated genes: congenital disorder of glycosylation type I (36); congenital disorder of glycosylation type II (29); developmental and epileptic encephalopathy 50 (1); alacrima, achalasia, and impaired intellectual development syndrome (1)
Evidence codes: IAGP association of genotype and phenotype; IEA electronic annotation

Associated genes (9):
- AGL (amylo-alpha-1,6-glucosidase and 4-alpha-glucanotransferase): implicated via orthology, IEA based on agl-1 (Cel)
- ALG1 (ALG1 chitobiosyldiphosphodolichol beta-mannosyltransferase): implicated via orthology, IEA based on ALG1 (Sce)
- ALG1L2 (ALG1 chitobiosyldiphosphodolichol beta-mannosyltransferase like 2): implicated via orthology, IEA based on ALG1 (Sce)
- ALG3 (ALG3 alpha-1,3- mannosyltransferase): implicated via orthology, IEA based on ALG3 (Sce)
- ATP6AP2 (ATPase H+ transporting accessory protein 2): implicated via orthology, IEA based on ATP6AP2 (Dme)
- B4GALT1 (beta-1,4-galactosyltransferase 1): implicated, IAGP PMID:11901181
- NUS1 (NUS1 dehydrodolichyl diphosphate synthase subunit): implicated via orthology, IEA based on NUS1 (Sce)
- OGT (O-linked N-acetylglucosamine (GlcNAc) transferase): implicated via orthology, IEA based on Ogt (Mmu)
- PMM2 (phosphomannomutase 2): implicated, IAGP PMID:10066032; IAGP PMID:11058896

Further genes annotated to more specific terms (60):
ALG11, ALG12, ALG13, ALG2, ALG5, ALG6, ALG8, ALG9, ATP6AP1, CAD, CAMLG, COG1, COG2, COG3, COG4, COG5, COG6, COG7, COG8, CTNS, DDOST, DHRSX, DOLK, DPAGT1, DPM1,
DPM2, DPM3, EDEM3, GALNT2, GET4, GMDS, GMPPA, IGF1, IGF2, IGFALS, IGFBP3, MAGT1, MAN2B2, MGAT2, MOGS, MPDU1, MPI, PGM1, PGM5, PMM1, RFT1, SLC35A1, SLC35A2, SLC35C1, SLC37A4,
SLC39A8, SRD5A3, SSR4, STT3A, STT3B, STX5, TMEM165, UGGT1, VMA12, VMA22
